Organism: Homo sapiens
Source: Harmonizome dataset PFOCR Pathway Figure Associations 2024
Set type: pathway
Association: protein-pathway associations extracted from figures in published literature
Measurement: association by literature curation

Genes (7):
- ATF3 (activating transcription factor 3)
- BDNF (brain derived neurotrophic factor)
- GAB1 (GRB2 associated binding protein 1)
- GRB2 (growth factor receptor bound protein 2)
- MAPK10 (mitogen-activated protein kinase 10)
- NGF (nerve growth factor)
- PDK1 (pyruvate dehydrogenase kinase 1)

Gene list: PMC3164671__F5
Genome-Wide Identification of Bcl11b Gene Targets Reveals Role in Brain-Derived Neurotrophic Factor Signaling (Pathway Figure Optical Character Recognition, )
Study: PMC3164671
Link: https://pfocr.wikipathways.org/figures/PMC3164671__F5.html
